Cell type: Hair cells, Skin
Species: Homo sapiens
Database: singleCellBase
Subtypes: Hair follicle (hf) cells; Hair follicle (hf) stem cells
Papers: Single-cell RNA sequencing reveals cell type-specific HPV expression in hyperplastic skin lesions
Tissue: Skin

Markers, PMID 31425970 (10):
POSTN HNRNPH1 C1orf56 TSPYL1 FOXP1 LRRC75A DST TFAP2C CTNNB1 TRA2A

Markers, PMID 31425970 (10):
SOX4, KRT17, CYP1B1, KRT6B, APOE, MARCKSL1, CALML5, CHI3L1, GJB6, TUBA1A

Markers, PMID 31425970 (10):
- ARID5B (AT-rich interaction domain 5B)
- CCL2 (C-C motif chemokine ligand 2)
- CCN1 (cellular communication network factor 1)
- CXCL14 (C-X-C motif chemokine ligand 14)
- CXCL2 (C-X-C motif chemokine ligand 2)
- DST (dystonin)
- E5_HPV78
- JUN (Jun proto-oncogene, AP-1 transcription factor subunit)
- KRT15 (keratin 15)
- POSTN (periostin)
